Organism: Mus musculus
Source: Rat Genome Database disease ontology annotations
Evidence codes: IAGP association of genotype and phenotype; ISO sequence orthology

Genes annotated directly (6):
- Lamc2 (laminin, gamma 2): ISO from CTD; ISO from ClinVar PMID:11231327 | susceptibility, ISO PMID:8012393
- Lama3 (laminin, alpha 3): IAGP from MouseDO; ISO from ClinVar PMID:10366601; ISO from CTD PMID:12915477
- Col17a1 (collagen, type XVII, alpha 1): IAGP from MouseDO; ISO from ClinVar PMID:10577906 | susceptibility, ISO PMID:7550320
- Lamb3 (laminin, beta 3): ISO from CTD; ISO from ClinVar PMID:10577906 | susceptibility, ISO PMID:7698759
- Itgb4 (integrin beta 4): ISO from CTD PMID:7545057
- Itga6 (integrin alpha 6): ISO PMID:9185503

Further genes annotated to more specific terms (5):
- Myo6 (myosin VI)
- Galk1 (galactokinase 1)
- Slc2a1 (solute carrier family 2 (facilitated glucose transporter), member 1)
- Plec (plectin)
- Itga3 (integrin alpha 3)

Disease: junctional epidermolysis bullosa
An epidermolysis bullosa that is characterized by recurrent blistering located in the lamina lucida of the basement membrane secondary to minor trauma, which can cause limited wounds, dehydration, electrolyte abnormalities, severe infection, among other issues, and has material basis in mutation in genes related to laminin 332, which strengthens the skin.
Identifier: DOID:3209
Synonyms: congenital junctional epidermolysis bullosa; epidermolysis bullosa junctionalis; epidermolysis bullosa progressiva; Herlitz's disease; Herlitz disease
Parent terms: is a epidermolysis bullosa
Child terms with annotated genes: junctional epidermolysis bullosa with pyloric atresia (5); junctional epidermolysis bullosa Herlitz type (5); junctional epidermolysis bullosa non-Herlitz type (5); Junctional Epidermolysis Bullosa 7, with Interstitial Lung Disease and Nephrotic Syndrome (1); Junctional Epidermolysis Bullosa 2C, Laryngoonychocutaneous (1)
